GO term: positive regulation of autophagosome maturation
Species: Candida parapsilosis CDC317
Database: Gene Ontology annotations
Description: Any process that activates or increases the frequency, rate or extent of autophagosome maturation.
Identifier: GO:1901098
Synonyms: activation of autophagosome maturation; positive regulation of autophagic vacuole fusion; positive regulation of autophagosome fusion; up regulation of autophagic vacuole fusion; up regulation of autophagic vacuole maturation; up regulation of autophagosome maturation
Parent terms: is a positive regulation of organelle organization; is a positive regulation of macroautophagy; is a positive regulation of protein-containing complex disassembly; is a regulation of autophagosome maturation
Regulates: positively regulates autophagosome maturation
Aspect: biological process
Evidence codes: IEA electronic annotation

Genes annotated directly (1):
- PTC6 (type 2C protein phosphatase): acts upstream of or within, IEA
